Organism: Homo sapiens
Source: ChEA3, ENCODE ChIP-seq library
Content: genes bound by the factor in one ENCODE ChIP-seq experiment

Putative targets (156):
MIR3193 ATF7IP SACK1D SKA2 ELF3 PDZK1 MIR3652 CBX3 DSCAM-AS1 CKAP2 GPRC5A KIF20A EPS8 GTSE1 RNF26 APOLD1 HMGA1P7 INCENP CDKN3 ESR1 SNORA11B NEAT1 LMNB1 CKAP5 H2AC4
H2BC17 CCNB2 H2AX RDX CFAP144 CDKN2D RNF223 NCAPH TROAP SEMA3C CDCA2 TFF1 KIF11 NT5DC3 RCCD1 PTMS SGK3 PIK3R3 FBXO5 H2BC11 UBE2S ID1 ASPM UBE2T H2BC10
CENPA PRR11 DYRK1A SYT8 FREM2 CDC20 KPNA2 PPM1B ITGB2 PIF1 HES1 MXD3 COBLL1 EXOC6B KCNG3 CDK1 H3C8 PHF19 MZT1 LY6E-DT DOK7 CDC25B KRTAP3-1 ZNRF1 UBALD2
RAD21-AS1 SCARNA13 NEK2 SNHG10 TPD52L1 AGR3 ZBTB7B MS4A7 SALL4 BATF PLK1 GREB1 CENPF MIR3610 ARL6IP1 C1QTNF6 ADARB1 HSP90B1 HP1BP3 TTF2 UBE2C H2AC11 TRIM59 CKAP2L GPSM2
PRC1 H2AC17 FOXA1 H2AC6 PIM1 TPX2 CCDC159 GAS2L3 RAD21 TMEM105 CDKN2C KCTD9 RBL2 BORA H2BC4 DYNLL2 RACGAP1 HNRNPA2B1 RHEB KIF18B HMGB2 NR2F2 MDC1 NUF2 TUBB4B
NEURL1B SERPINA3 SYTL5 MKI67 RGS5 NFE2L2 BRD8 SEMA3B PA2G4P4 FHIP2A PTTG1 ACAD11 HJURP NUCKS1 MIR4429 SRI KIF23 FZR1 CCNB1 TMEM205 SSR4P1 NEK10 ASXL1 CALM2 CCNF
GLRX5 TUBA1C CCNA2 H3C2 ZDHHC20 GUSB

Experiment (factor, cell type, genome): FOXM1 MCF7 HG19
